SLC22A4
Homo sapiens, miEAA, miRTarBase mature

microRNAs (8):
- hsa-miR-329-3p
- hsa-miR-362-3p
- hsa-miR-3941
- hsa-miR-4789-3p
- hsa-miR-603
- hsa-miR-6755-3p
- hsa-miR-6879-3p
- hsa-miR-8485
